succinate-CoA ligase complex (GDP-forming)
Gallus gallus, Gene Ontology annotations

A heterodimeric enzyme complex, usually composed of an alpha and beta chain. Functions in the TCA cycle, hydrolyzing succinyl-CoA into succinate and CoA, thereby forming GTP.

Identifier: GO:0045244
Synonyms: succinyl-CoA synthetase, GDP-forming
Parent terms: is a succinate-CoA ligase complex
Aspect: cellular component
Evidence codes: IEA electronic annotation

Genes annotated directly (1):
- SUCLG1 (succinate-CoA ligase alpha subunit): part of, IEA
